Relations of Homo sapiens NPTXR in MSigDB transcription factor motif sets, through Pathway Commons

NPTXR has its expression controlled by ITGAL; MEF2A.